# tRNA (5-carboxymethyluridine(34)-5-O)-methyltransferase activity

Organism: Canis lupus familiaris
Source: Gene Ontology annotations
Aspect: molecular function
Evidence codes: IBA biological aspect of ancestor; IEA electronic annotation

Catalysis of the reaction: 5-(carboxymethyl)uridine34 in tRNA + S-adenosyl-L-methionine = 5-(2-methoxy-2-oxoethyl)uridine34 in tRNA + S-adenosyl-L-homocysteine. The methylation occurs on the modified base.

Genes annotated directly (2):
- ALKBH8 (alkB homolog 8, tRNA methyltransferase): enables, IEA; IBA
- TRMT9B (tRNA methyltransferase 9B (putative)): enables, IBA; IEA

Identifier: GO:0106335
Parent terms: is a tRNA (uridine) methyltransferase activity
